# Astrocytosis

Organism: Homo sapiens
Source: Human Phenotype Ontology gene annotations

Proliferation of astrocytes in the area of a lesion of the central nervous system.

Genes with this phenotype in their diseases (23):
- ADAR (adenosine deaminase RNA specific): Familial infantile bilateral striatal necrosis (ORPHA:225154, occasional)
- CHMP2B (charged multivesicular body protein 2B): frontotemporal dementia and/or amyotrophic lateral sclerosis 7 (OMIM:600795); Behavioral variant of frontotemporal dementia (ORPHA:275864, occasional); Progressive non-fluent aphasia (ORPHA:100070, occasional)
- ERCC6 (ERCC excision repair 6, chromatin remodeling factor): Cockayne syndrome type 3 (ORPHA:90324, very frequent)
- ERCC8 (ERCC excision repair 8, CSA ubiquitin ligase complex subunit): Cockayne syndrome type 3 (ORPHA:90324, very frequent)
- GRN (granulin precursor): Behavioral variant of frontotemporal dementia (ORPHA:275864, occasional); Progressive non-fluent aphasia (ORPHA:100070, occasional)
- JKAMP (JNK1/MAPK8 associated membrane protein): neurodevelopmental disorder with seizures and impaired intellectual and language development (OMIM:621533, 1/1)
- LAMA2 (laminin subunit alpha 2): Laminin subunit alpha 2-related congenital muscular dystrophy (ORPHA:258, frequent)
- MAPT (microtubule associated protein tau): supranuclear palsy, progressive, 1 (OMIM:601104, 1/1); Behavioral variant of frontotemporal dementia (ORPHA:275864, occasional); Progressive non-fluent aphasia (ORPHA:100070, occasional)
- MT-ATP6 (mitochondrially encoded ATP synthase 6): Familial infantile bilateral striatal necrosis (ORPHA:225154, occasional)
- MTOR (mechanistic target of rapamycin kinase): Focal Cortical Dysplasia of Taylor (OMIM:607341)
- NUP54 (nucleoporin 54): Familial infantile bilateral striatal necrosis (ORPHA:225154, occasional)
- NUP62 (nucleoporin 62): Familial infantile bilateral striatal necrosis (ORPHA:225154, occasional)
- POLG (DNA polymerase gamma, catalytic subunit): mitochondrial DNA depletion syndrome 4a (OMIM:203700)
- PRNP (prion protein (Kanno blood group)): Inherited Creutzfeldt-Jakob disease (ORPHA:282166, frequent)
- PSEN1 (presenilin 1): Behavioral variant of frontotemporal dementia (ORPHA:275864, occasional); Progressive non-fluent aphasia (ORPHA:100070, occasional)
- SLC30A10 (solute carrier family 30 member 10): Cirrhosis-dystonia-polycythemia-hypermanganesemia syndrome (ORPHA:309854, occasional)
- SQSTM1 (sequestosome 1): Behavioral variant of frontotemporal dementia (ORPHA:275864, occasional)
- STRADA (STE20 related adaptor alpha): polyhydramnios, megalencephaly, and symptomatic epilepsy (OMIM:611087)
- TMEM106B (transmembrane protein 106B): Behavioral variant of frontotemporal dementia (ORPHA:275864, occasional); Progressive non-fluent aphasia (ORPHA:100070, occasional)
- TREM2 (triggering receptor expressed on myeloid cells 2): Behavioral variant of frontotemporal dementia (ORPHA:275864, occasional); Progressive non-fluent aphasia (ORPHA:100070, occasional)
- TSC1 (TSC complex subunit 1): Focal Cortical Dysplasia of Taylor (OMIM:607341)
- TSC2 (TSC complex subunit 2): Focal Cortical Dysplasia of Taylor (OMIM:607341)
- VCP (valosin containing protein): Behavioral variant of frontotemporal dementia (ORPHA:275864, occasional); Progressive non-fluent aphasia (ORPHA:100070, occasional)

Identifier: HP:0002446
Parent terms: is a Abnormal astrocyte morphology
